nail
Homo sapiens, Harmonizome dataset GeneRIF Biological Term Annotations

Set type: biological term
Association: gene-biological term associations from literature-supported statements describing functions of genes
Measurement: association by literature curation

Genes (17):
- BRAF (B-Raf proto-oncogene, serine/threonine kinase)
- CTSL (cathepsin L)
- DNASE1L2 (deoxyribonuclease 1 like 2)
- FOXN1 (forkhead box N1)
- FZD6 (frizzled class receptor 6)
- HOXC13 (homeobox C13)
- HPGD (15-hydroxyprostaglandin dehydrogenase)
- KIT (KIT proto-oncogene, receptor tyrosine kinase)
- KRT16 (keratin 16)
- KRT74 (keratin 74)
- LMX1B (LIM homeobox transcription factor 1 beta)
- NRAS (NRAS proto-oncogene, GTPase)
- PLCD1 (phospholipase C delta 1)
- ROR2 (ROR family WNT receptor 2)
- RSPO4 (R-spondin 4)
- TGM1 (transglutaminase 1)
- TGM3 (transglutaminase 3)
